Organism: Homo sapiens
Source: SynGO expert annotations, shown on human orthologs

Genes annotated directly (6):
- CLTB (clathrin light chain B): (Intact tissue, Cell-free system, Antibody, Western blot, Biochemical fractionation) PMID 1325974
- CLTC (clathrin heavy chain): (Intact tissue, Antibody, Electron Microscopy, Super resolution) PMID 23785143
- DNM1L (dynamin 1L): (Cultured neurons, Antibody, Electron Microscopy) PMID 23792689
- PIP5K1C (phosphatidylinositol-4-phosphate 5-kinase type 1 gamma): (Intact tissue, Antibody, Electron Microscopy, Wide-field fluorescence) PMID 11604140
- CLTA (clathrin light chain A): (Intact tissue, none of the above, Western blot, Biochemical fractionation) PMID 1325974
- DNM1 (dynamin 1): (Intact tissue, Cell-free system, Antibody, Electron Microscopy, Wide-field fluorescence) PMID 7877693; (Intact tissue, Antibody, Electron Microscopy, Confocal) PMID 23785143

Further genes annotated to more specific terms (11):
- AMPH (amphiphysin)
- AP2B1 (adaptor related protein complex 2 subunit beta 1)
- AP2M1 (adaptor related protein complex 2 subunit mu 1)
- AP2S1 (adaptor related protein complex 2 subunit sigma 1)
- CTBP1 (C-terminal binding protein 1)
- DNAJC6 (DnaJ heat shock protein family (Hsp40) member C6)
- EPN1 (epsin 1)
- EPS15 (epidermal growth factor receptor pathway substrate 15)
- EPS15L1 (epidermal growth factor receptor pathway substrate 15 like 1)
- PICALM (phosphatidylinositol binding clathrin assembly protein)
- SNAP91 (synaptosome associated protein 91)

Synaptic term: presynaptic endocytic zone membrane
Identifier: GO:0098835
Parent terms: under presynaptic endocytic zone
Child terms with annotated genes: extrinsic component of presynaptic endocytic zone membrane (11)
